# negative regulation of cartilage development

Organism: Homo sapiens
Source: Gene Ontology annotations
Aspect: biological process
Evidence codes: IDA direct assay; IEA electronic annotation; NAS non-traceable author statement

Any process that decreases the rate, frequency, or extent of cartilage development, the process whose specific outcome is the progression of the cartilage over time, from its formation to the mature structure. Cartilage is a connective tissue dominated by extracellular matrix containing collagen type II and large amounts of proteoglycan, particularly chondroitin sulfate.

Genes annotated directly (3):
- MIR21 (microRNA 21): involved in, IDA PMID:24577233
- LEP (leptin): involved in, IEA
- WNT11 (Wnt family member 11): involved in, NAS PMID:9757009

Further genes annotated to more specific terms (18):
SOX9, PTHLH, ADAMTS7, PTPN11, WNT9A, CCN4, SNAI2, GDF5, RFLNA, NR5A2, ADAMTS12, CHADL, GREM1, TGFBR1, EFEMP1, PTH, RFLNB, NKX3-2

Identifier: GO:0061037
Parent terms: is a negative regulation of developmental process; is a negative regulation of multicellular organismal process; is a regulation of cartilage development
Regulates: negatively regulates cartilage development
Child terms with annotated genes: negative regulation of chondrocyte differentiation (18)
